# cellular response to glucagon stimulus

Organism: Rattus norvegicus
Source: Gene Ontology annotations
Aspect: biological process
Evidence codes: IDA direct assay; IEA electronic annotation; IEP expression pattern; IMP mutant phenotype; ISO sequence orthology

Any process that results in a change in state or activity of a cell (in terms of movement, secretion, enzyme production, gene expression, etc.) as a result of a glucagon stimulus.

Genes annotated directly (12):
- Adcy8 (adenylate cyclase 8): involved in, IMP PMID:21046358; IEA; ISO
- Arg1 (arginase 1): involved in, IEP PMID:8460937
- Asl (argininosuccinate lyase): involved in, IEP PMID:8387274
- Ass1 (argininosuccinate synthase 1): involved in, IEP PMID:9395312
- Cps1 (carbamoyl-phosphate synthase 1): involved in, IEP PMID:8460937
- Fgf21 (fibroblast growth factor 21): involved in, IEP PMID:23262585
- Gjb2 (gap junction protein, beta 2): involved in, IEP PMID:7593318
- Glp1r (glucagon-like peptide 1 receptor): involved in, IEA
- Glp2r (glucagon-like peptide 2 receptor): involved in, IEA
- Got1 (glutamic-oxaloacetic transaminase 1): involved in, IDA PMID:2837211
- Pck1 (phosphoenolpyruvate carboxykinase 1): involved in, IEP PMID:18335579
- Serpine1 (serpin family E member 1): involved in, IEP PMID:17721610

Genes annotated directly: involved in, ISO (5):
Gnas, Prkaca, Gcg, Gcgr, Prkar1a

Identifier: GO:0071377
Parent terms: is a response to glucagon; is a cellular response to peptide hormone stimulus
